microRNA set: UAUACAA
Species: Rattus norvegicus
Database: miEAA, miRBase Seed family mature

microRNAs (6):
rno-let-7c-2-3p, rno-miR-3596d, rno-let-7a-1-3p, rno-let-7b-3p, rno-let-7f-1-3p, rno-miR-98-3p
